mitochondrial envelope
Xenopus laevis, Gene Ontology annotations

The double lipid bilayer enclosing the mitochondrion and separating its contents from the cell cytoplasm; includes the intermembrane space.

Identifier: GO:0005740
Parent terms: is a organelle envelope; part of mitochondrion
Child terms with annotated genes: mitochondrial intermembrane space (54); mitochondrial membrane (575)
Aspect: cellular component
Further genes annotated only to more specific terms: 596
Evidence codes: IEA electronic annotation

Genes annotated directly: located in, IEA (11):
immt.L, tomm20.S, cox5b.2.L, bnip3.S, bnip3.L, immt.S, sdhd.L, cox5b.L, bnip3l.L, cox5b.S, sdhd.S
